Compounds and their targets, Probes & Drugs
Organism: Homo sapiens

PD179837: PTGS2 (biochemical pActivity 6.48); PTGS1 (biochemical pActivity 5.51)
Tomoxiprol: PTGS2 (biochemical pActivity 6.49); PTGS1 (biochemical pActivity 5.12)
PD219079: PTGS2 (biochemical pActivity 6.4; cellular pActivity 6.4)
DFP: PTGS2 (biochemical pActivity 6.52)
PD178938: PTGS2 (biochemical pActivity 6.52); PTGS1 (biochemical pActivity 4.1)
Valeroyl Salicylate: PTGS2 (biochemical pActivity 6.52); RECQL (biochemical pActivity 6.0); KDM4E (biochemical pActivity 4.45)
PD064124: PTGS2 (biochemical pActivity 6.55); PTGS1 (biochemical pActivity 6.46)
PD180244: PTGS2 (biochemical pActivity 6.72); PTGS1 (biochemical pActivity 7.0)
(Z)-2'-des-methyl sulindac sulfide: PTGS2 (biochemical pActivity 6.83); PTGS1 (biochemical pActivity 6.43)
PD218967: PTGS2 (biochemical pActivity 6.85)
WAY-267777: PTGS2 (biochemical pActivity 6.92)
PD179867: PTGS2 (biochemical pActivity 6.96); PTGS1 (biochemical pActivity 4.47)
PD217135: PTGS2 (biochemical pActivity 6.96); PTGS1 (biochemical pActivity 4.65)
PD004831: PTGS2 (biochemical pActivity 7.0); PTGS1 (biochemical pActivity 4.23)
PD083141: PTGS2 (biochemical pActivity 7.05); PTGS1 (biochemical pActivity 4.32)
PD166222: PTGS2 (biochemical pActivity 7.1)
PD182623: PTGS2 (biochemical pActivity 7.1)
PD220240: PTGS2 (biochemical pActivity 7.16); PTGS1 (biochemical pActivity 4.47)
PD129175: PTGS2 (biochemical pActivity 7.22)
N-2PIA: PTGS2 (biochemical pActivity 7.22; cellular pActivity 6.68); PTGS1 (cellular pActivity 4.25)
N-(3-pyridyl)-Indomethacin amide: PTGS2 (biochemical pActivity 7.28); CYP51 (biochemical pActivity 6.54)
Apyramide: PTGS2 (biochemical pActivity 7.3); PTGS1 (biochemical pActivity 4.18)
MIROPROFEN: PTGS2 (biochemical pActivity 7.32); PTGS1 (biochemical pActivity 6.73)
PD179681: PTGS2 (biochemical pActivity 7.33); PTGS1 (biochemical pActivity 6.63)
Indomethacin heptyl ester: PTGS2 (biochemical pActivity 7.4)
Indomethacin N-octyl amide: PTGS2 (biochemical pActivity 7.4); PTGS1 (biochemical pActivity 4.18)
L-761000: PTGS2 (biochemical pActivity 8.0)
SD-8381: PTGS2 (biochemical pActivity 8.0); PTGS1 (biochemical pActivity 6.16)
PD134460: PTGS2 (biochemical pActivity 8.22); PAK1 (cellular pActivity 7.19)
PD166208: PTGS2 (biochemical pActivity 9.4)
PD178168: PTGS2 (cellular pActivity 4.74)
N'-phenylbenzohydrazide: PTGS2 (cellular pActivity 5.0)
PD181097: PTGS2 (cellular pActivity 5.34)
PD182078: PTGS2 (cellular pActivity 5.39)
PD180134: PTGS2 (cellular pActivity 5.42)
PD180181: PTGS2 (cellular pActivity 5.52)
(E)-2-(4-(methylsulfonyl)styryl)furan: PTGS2 (cellular pActivity 5.93)
PD178163: PTGS2 (cellular pActivity 6.28)
PD178170: PTGS2 (cellular pActivity 6.36)
PD178158: PTGS2 (cellular pActivity 6.42)
